# thymidine metabolic process

Organism: Homo sapiens
Source: Gene Ontology annotations
Aspect: biological process
Evidence codes: IDA direct assay; IEA electronic annotation

The chemical reactions and pathways involving thymidine, deoxyribosylthymine thymine 2-deoxyriboside, a deoxynucleoside very widely distributed but occurring almost entirely as phosphoric esters in deoxynucleotides and deoxyribonucleic acid, DNA.

Genes annotated directly (2):
- TK1 (thymidine kinase 1): involved in, IDA PMID:22385435
- TK2 (thymidine kinase 2): involved in, IEA

Further genes annotated to more specific terms (2):
- DHFR2 (dihydrofolate reductase 2)
- DTYMK (deoxythymidylate kinase)

Identifier: GO:0046104
Synonyms: deoxyribosylthymine metabolic process; deoxyribosylthymine metabolism; thymidine metabolism
Parent terms: is a pyrimidine deoxyribonucleoside metabolic process
Child terms with annotated genes: thymidine biosynthetic process (3)
